microRNA family: miR-142-3p.2
Species: Mus musculus
Database: TargetScan Mouse
Method: predicted from conserved seed matches in 3' UTRs; 8mer sites are usually the strongest, then 7mer-m8 and 7mer-A1

Predicted targets whose best site is 7mer-1a (88):
- Mtmr2 (myotubularin related protein 2)
- Kdm5c (lysine demethylase 5C)
- Dram1 (DNA-damage regulated autophagy modulator 1)
- Usp37 (ubiquitin specific peptidase 37)
- Pcdh17 (protocadherin 17)
- Zranb1 (zinc finger, RAN-binding domain containing 1)
- Kras (Kras proto-oncogene, GTPase)
- Carmil1 (capping protein regulator and myosin 1 linker 1)
- Trim23 (tripartite motif-containing 23)
- Elovl2 (ELOVL fatty acid elongase 2)
- Vwc2 (von Willebrand factor C domain containing 2)
- Ccnyl1 (cyclin Y-like 1)
- Ppargc1a (peroxisome proliferative activated receptor, gamma, coactivator 1 alpha)
- Slc35f1 (solute carrier family 35, member F1)
- Actr1a (ARP1 actin-related protein 1A, centractin alpha)
- Bclaf1 (BCL2-associated transcription factor 1)
- Meis1 (Meis homeobox 1)
- Wdr41 (WD repeat domain 41)
- Trp53inp1 (transformation related protein 53 inducible nuclear protein 1)
- Tnfrsf1a (tumor necrosis factor receptor superfamily, member 1a)
- Smurf1 (SMAD specific E3 ubiquitin protein ligase 1)
- Mideas (mitotic deacetylase associated SANT domain protein)
- Pfkm (phosphofructokinase, muscle)
- Nck2 (non-catalytic region of tyrosine kinase adaptor protein 2)
- Cert1 (ceramide transporter 1)
- Gm20388
- Sla (src-like adaptor)
- Dcaf12 (DDB1 and CUL4 associated factor 12)
- Ddr1 (discoidin domain receptor family, member 1)
- Rad23b (RAD23 homolog B, nucleotide excision repair protein)
- Galnt2 (polypeptide N-acetylgalactosaminyltransferase 2)
- Tpd52l2 (tumor protein D52-like 2)
- Nr5a2 (nuclear receptor subfamily 5, group A, member 2)
- Slc2a1 (solute carrier family 2 (facilitated glucose transporter), member 1)
- Pabir1 (PP2A A alpha (PPP2R1A) and B55A (PPP2R2A) interacting phosphatase regulator 1)
- Mindy2 (MINDY lysine 48 deubiquitinase 2)
- Sgk3 (serum/glucocorticoid regulated kinase 3)
- Nedd1 (neural precursor cell expressed, developmentally down-regulated gene 1)
- Antxr2 (anthrax toxin receptor 2)
- Atxn1 (ataxin 1)
- Adrb2 (adrenergic receptor, beta 2)
- Frmpd4 (FERM and PDZ domain containing 4)
- Ywhae (tyrosine 3-monooxygenase/tryptophan 5-monooxygenase activation protein, epsilon polypeptide)
- Rsf1 (remodeling and spacing factor 1)
- Tmem33 (transmembrane protein 33)
- Drgx (dorsal root ganglia homeobox)
- Med13l (mediator complex subunit 13-like)
- Tom1l2 (target of myb1-like 2 (chicken))
- Limk2 (LIM domain kinase 2)
- Enah (ENAH actin regulator)
- Rell1 (RELT-like 1)
- Rnf24 (ring finger protein 24)
- Qrich1 (glutamine-rich 1)
- Relch (RAB11 binding and LisH domain, coiled-coil and HEAT repeat containing)
- Rcor1 (REST corepressor 1)
- Adam17 (a disintegrin and metallopeptidase domain 17)
- Cxadr (coxsackie virus and adenovirus receptor)
- Tfrc (transferrin receptor)
- Rabep2 (rabaptin, RAB GTPase binding effector protein 2)
- Fktn (fukutin)
- Dock7 (dedicator of cytokinesis 7)
- Usp54 (ubiquitin specific peptidase 54)
- Wdr45b (WD repeat domain 45B)
- Dynlt1a (dynein light chain Tctex-type 1A)
- Tmem11 (transmembrane protein 11)
- Gpm6a (glycoprotein m6a)
- Pik3r6 (phosphoinositide-3-kinase regulatory subunit 6)
- Plcb3 (phospholipase C, beta 3)
- Lin52 (lin-52 DREAM MuvB core complex component)
- Eea1 (early endosome antigen 1)
- Adamts3 (ADAM metallopeptidase with thrombospondin type 1 motif 3)
- Herpud1 (homocysteine-inducible, endoplasmic reticulum stress-inducible, ubiquitin-like domain member 1)
- Mtmr9 (myotubularin related protein 9)
- Hs3st5 (heparan sulfate (glucosamine) 3-O-sulfotransferase 5)
- Kpna4 (karyopherin subunit alpha 4)
- Cavin2 (caveolae associated 2)
- Pld2 (phospholipase D2)
- Nr3c1 (nuclear receptor subfamily 3, group C, member 1)
- Rab12 (RAB12, member RAS oncogene family)
- Dynlt1c (dynein light chain Tctex-type 1C)
- Etv1 (ets variant 1)
- Pacs2 (phosphofurin acidic cluster sorting protein 2)
- Gria1 (glutamate receptor, ionotropic, AMPA1 (alpha 1))
- Cdk19 (cyclin dependent kinase 19)
- Nfkbie (nuclear factor of kappa light polypeptide gene enhancer in B cells inhibitor, epsilon)
- Atxn1l (ataxin 1-like)
- Npr3 (natriuretic peptide receptor 3)
- Masp2 (MBL associated serine protease 2)

Predicted targets whose best site is 7mer-m8 (200):
Prr14l, Magi1, Arf2, Rab40c, Alcam, Ankrd11, Ankrd46, Fut9, Rbm27, Atrn, Phldb2, Qki, Fnbp1l, Ppp6r3, Naa15, Zdhhc9, Arf4, Vcl, Kif5b, Rybp, Atp2a2, Amfr, Cep120, Cep170, Marcks,
Wasl, Pum1, Tfg, Pik3c2a, Jmy, Itga8, Ppard, Cnn3, Arid5b, Ube2w, Apc, Ccser1, Cpeb4, Ccdc120, Stat1, Spred1, Tent5a, Slc39a10, Foxo4, Khdrbs1, Slc6a11, Runx1t1, Cfl2, Crk, Ptgdr,
Jade1, 4833439L19Rik, Il11, Egr2, Stau2, Rfx3, Rarg, Utp23, Ank3, Parp8, Slc30a1, Zfp213, Six5, Fntb, Sp3, Pou2f1, Rnf19a, Trp53inp2, Idh1, Ap3m1, Fndc3b, Zfp507, Zbtb20, Vezf1, Itgb8,
Pcnx3, Pou2af1, Tmtc3, Celf1, Nhlh2, Btbd7, Prrc2b, Kitl, Itpk1, Vamp3, Paip1, Slc39a5, Snx2, Zfp532, Tomm6, Nckap1, Dnaaf9, Crtc3, Baz1a, BC005537, Klhdc10, Lingo2, Atg16l1, Rbfox2, Klhl15,
Map3k11, Fam228a, Rmnd5a, Xpo1, Fubp3, Adcy9, Mllt1, Metap1, Tab2, Hhip, Six4, Tcf20, Appbp2, Rnf13, Ark2n, Phf6, Hic2, Brwd1, Kdm6a, Zfp518a, Cds1, Esrra, Cask, Med13, Map4k3,
Snx4, Acsl1, Utrn, Tgfbr1, Ing2, Gnptg, Foxm1, Edem3, Ctla4, Pla2g4a, Tet2, Sox11, Ier3, Nudt5, Srebf1, Gfi1, Fam114a2, Ccdc47, Lamc1, Plxnc1, Cpeb2, Prlr, Tasor2, Ipmk, Fcho2,
Mlxip, Tbl1xr1, F3, Rab14, Rictor, Kdelr1, Slc12a9, Inpp5a, Fyco1, Creb1, Ric8b, Copg1, Lats1, Impa1, Rab2a, Aff4, Gas2l3, Pitpnb, Dyrk2, Stam, Snx16, Clta, Fiz1, Pak4, Ralgps2,
Yae1d1, Sack1d, Hgs, Dcbld2, Kctd3, Cldn12, Tmem200b, Erlin1, Ubp1, Sppl2a, Slc12a2, Ccnj, Evi5, Pam, Mgat4a, Pde4b, Zfp217, Ankrd13c, Zcchc14, Plxnd1, Trib1, Zfp644, Zfhx3, Setd1b, Lyst

Predicted targets whose best site is 8mer (252):
Slc25a25, Ttpa, Gpr88, Dcun1d4, Ccnd1, Cmtm4, Plec, Zfp9, Csrp2, Mex3c, Tor1aip2, Lpar1, Gdf6, Nova1, St6gal2, Nr3c2, Anln, Ehf, Atp2b1, Togaram1, Hectd2, Tardbp, Mfsd2a, Osbpl3, Tmem47,
Phf24, Usp31, Zfp275, Spag9, Maml1, Anxa13, Pdzd2, Adprhl1, Polr3e, Acvr2a, Gypc, Bmpr1a, Suco, Hsbp1, Khdrbs2, Rras2, Bahcc1, Ankub1, Aldh5a1, E2f7, Nufip2, Eya1, Cdkn1b, Dstyk, Csnk1g3,
Rabep1, Snx24, Col4a1, Rnf168, Tlcd1, Klf9, Wwtr1, Mipol1, Bcat1, Mib1, Mtfr1, Rlim, Bag3, Atf7, Lrig2, Dvl1, Gng12, Ubr1, Col24a1, Msi2, Slc38a12, Fbxo11, Orc4, Nsd3, Snx13,
Nab1, 6030445D17Rik, Mapre2, Nlgn3, Ctnnb1, Galnt6, Rhoq, Fmr1, Tnr, Lpp, Gpam, Rnf152, Bphl, Zfp91, Ubn2, Pik3r3, Arl1, Agmo, Plek2, Fam20b, Ino80d, Cltc, Ect2, Plekhb2, Zmym4,
Myo1c, Kbtbd2, Zfp827, Siah1a, Sh3gl1, Kcnn2, Itpkb, Yes1, Vcan, Ash1l, Gcnt1, Eif4a1, Lmna, Zfp2, Ccdc6, Atf7ip2, Lrch2, Wnt9a, Slc17a4, Ythdf3, Cux1, Arhgap35, Sun1, Slc36a1, Trip4,
Smad4, Mbtd1, Tm9sf2, Lhfpl1, Snx30, Bmpr2, Otud4, Setbp1, Peli1, Farp1, Napg, Rab18, Slc11a2, Tsc22d2, Ric3, Hnrnpk, Ankrd49, Pcyt1a, Tcf4, Ankrd26, Cpap, Arhgap5, Itga4, Slco4c1, Lcor,
Sos1, Prox1, Nfic, Sik2, Etv6, Igf2bp3, Fxr1, Ank2, Slc7a11, Crtap, Nol7, Ctnnal1, Gm9979, Ctnnd1, Zcchc9, Chd2, Smurf2, Dmtf1l, Gabpa, Kmt2a, Frs2, Mprip, Foxp2, Zfp687, Phldb1,
Rps6ka3, Cpeb3, L3mbtl3, Ice2, Pkn2, Zfyve16, Klc2, Fam8a1, Desi2, Tnfaip1, Zfp367, Rdh14, Sh2b3, Gpr85, Dclk1, Zfp516, Hif1a, Dync1h1, Ipo9, Cdc27, Purb, Ecm2, Gins2, Tacr3, Fosl1,
Rraga, Rgl2, Tmem269, Cdc14a, Tmem65, Insr, Fitm2, Laptm4a, H3f3b, Kctd12, Tgif2, Necap1, Itga5, Elf2, Rnf111, Lamc2, Tmem181a, Vps26a, Trps1, Ppig, Fyb1, Siah1b, Rab30, Dag1, Brinp1,
Mrps25, Gm28635, Trmt9b, Ddx6, Zfp513, Igdcc4, Jup, Thbd, Spred2, Hcn1, Mosmo, Ifngr2, Scube3, Prkd1, Sppl3, Ogn, Nbr1, Hdlbp, Nsd2, Slc27a2, Cul5, Asph, C2cd2, Ppp4r1, Samd8,
Tax1bp1, Slk
